Organism: Caenorhabditis elegans
Source: WormEnrichr library Phenotypes WormBase 2018
Set type: genes associated with a phenotype

Genes (67):
amph-1 bec-1 cad-1 chat-1 cnx-1 epg-5 F02D8.1 grd-10 grd-12 grd-13 grd-14 grd-3 grd-4 grd-5 grd-7 grd-8 gum-4 gum-5 hog-1 ire-1 lmp-1 mac-1 mdt-15 pccb-1 pek-1
pmt-1 ptc-1 ptc-3 ptr-1 ptr-10 ptr-11 ptr-12 ptr-13 ptr-14 ptr-16 ptr-18 ptr-2 ptr-20 ptr-21 ptr-22 ptr-23 ptr-3 ptr-4 ptr-5 ptr-6 ptr-8 pyr-1 qua-1 R12E2.11 rab-10
rme-1 sams-1 sand-1 sec-5 sec-8 tat-1 umps-1 wht-2 wrt-1 wrt-10 wrt-2 wrt-3 wrt-4 wrt-5 wrt-6 wrt-7 Y49E10.4

Set: intestinal vacuole WBPhenotype:0001428
